neuromyelitis optica
Homo sapiens, DISEASES (Jensen lab), experiments channel; confidence from 1 to 5

A central nervous system disease characterized by inflammation of the optic nerve (optic neuritis) and inflammation of the spinal cord (myelitis).

Identifier: DOID:8869
Synonyms: Devic's disease; Devic's neuromyelitis optica; Devic's syndrome; Devic disease; Devic neuromyelitis optica; Devic neuromyelitis opticas
Parent terms: is a autoimmune disease of peripheral nervous system; is a transverse myelitis; is a optic neuritis

Genes annotated directly (1):
- HLA-DRB5 (major histocompatibility complex, class II, DR beta 5): confidence 1, TIGA

Genes annotated directly: confidence 2, TIGA (14):
- ATF6B (activating transcription factor 6 beta)
- C4A (complement C4A (Chido/Rodgers blood group))
- C4B (complement C4B (Chido/Rodgers blood group))
- CYP21A2 (cytochrome P450 family 21 subfamily A member 2)
- DXO (decapping exoribonuclease)
- FKBPL (FKBP prolyl isomerase like)
- HLA-DQA1 (major histocompatibility complex, class II, DQ alpha 1)
- HLA-DRB1 (major histocompatibility complex, class II, DR beta 1)
- IGHD (immunoglobulin heavy constant delta)
- PPT2 (palmitoyl-protein thioesterase 2)
- PRRT1 (proline rich transmembrane protein 1)
- SKIC2 (SKI2 subunit of superkiller complex)
- TNXB (tenascin XB)
- WHR1 (winged helix repair factor 1)
